# ZNF830 (zinc finger protein 830)

Organism: Homo sapiens
Source: TFLink, small- and large-scale evidence

Targets (256):
AAR2, ABCD4, ABTB2, ACVR1C, AHDC1, AK9, AP3B2, ARHGEF1, ARHGEF19, ARK2N, ARL14EP, ASPSCR1, ATG101, ATG3, ATP6V1D, BANF1, BAX, BAZ1B, BBIP1, BCL2L11, BCS1L, BIK, BRIX1, C11orf71, C17orf58,
C6orf120, C8orf88, CACYBP, CASKIN2, CCDC63, CCNF, CCT7, CD2BP2, CDIPT, CFDP1, CIPC, CKAP2, CNOT8, CNST, CNTROB, COG1, COG8, COL9A2, COPS4, COPS9, COX17, COX6B2, COX7A2, CYLD, DECR2,
DET1, DHX8, DNAAF3, DNAJB11, DNAJC7, DRC2, E2F6, EEF1AKMT2, EIF1AD, EIF2S1, EIF3A, EIF5, EIF6, ERCC1, ESR2, FAM177A1, FIG4, FIRRM, FIS1, FOXA3, FUNDC2, G2E3, GAPDH, GGA1, GLCCI1,
GPR160, GPR21, HDAC8, HES6, HEYL, HIBCH, HUS1, IFT81, ILK, JAG1, JRK, KANK3, KDM1A, LBHD1, LDHA, LRRC47, LRRC59, LTBP4, LZTS3, MAFG, MBTPS2, MDC1, MDM4, METTL18, MFSD12,
MRPL12, MRPL13, MRPS10, MRPS33, MTBP, MUTYH, MVB12A, NCBP3, NDN, NDUFB2, NDUFB7, NEK4, NELFE, NIP7, NPW, NR1H2, PAIP2B, PAXBP1, PCBP2, PCED1A, PDE8A, PDP1, PFDN5, PGF, PGRMC2,
PHPT1, PI4KA, PLCG2, PLEKHG4, POLQ, POLR1G, POLR1H, POLR2C, POLR3C, PPM1D, PPP1R13L, PPP1R2, PPP4R4, PRADC1, PRPF18, PRPSAP1, PRRT2, PSCA, PSMB7, PSMD14, PTGR3, RAB2B, RAB33B, RABGAP1, RAD1,
RARA, RAVER1, RBM25, RBM7, RFC3, RGS12, RNF115, RNF121, RNF216, RNF32, RPL10, RPL18, RPL7L1, RPS14, RPS20, RPS7, RREB1, RRP8, RTBDN, RTN4RL2, RUFY3, SCYL3, SDR42E1, SEPTIN7, SH2B1,
SH3BGRL2, SH3GL1, SHKBP1, SHOC2, SIGIRR, SKIC2, SLBP, SLC2A4, SLC35A1, SLC35A5, SLC44A1, SLC4A11, SMARCD1, SNAP29, SNRPE, SPCS2, SPHK2, SRSF8, SSRP1, STUB1, STXBP3, SYMPK, TACC1, TBC1D12, TBC1D8B,
TBCCD1, TBPL1, TENT5B, TFB2M, TFEB, THOC1, TIMM10, TM9SF1, TOE1, TOX4, TPM4, TRIM41, TRIM7, TSEN54, TTC5, UBE2I, UBE2Z, UBR7, UBXN6, UQCC3, UQCRC2, USP3, VIM, VPS16, VRK3,
VRTN, WDR27, WDR75, WIZ, WNT1, XRRA1, YLPM1, ZBED8L, ZCCHC4, ZKSCAN1, ZKSCAN4, ZKSCAN5, ZKSCAN8, ZNF142, ZNF16, ZNF197, ZNF264, ZNF280C, ZNF3, ZNF35, ZNF396, ZNF473, ZNF572, ZNF598, ZNF629,
ZNF768, ZSCAN12, ZSCAN25, ZSCAN26, ZSCAN30, ZSCAN9
